microRNA set: GO0004252 serine type endopeptidase activity
Species: Mus musculus
Database: miEAA, miRWalk GO mature

microRNAs (10):
mmu-miR-181a-5p, mmu-miR-9-5p, mmu-miR-24-3p, mmu-miR-190a-5p, mmu-miR-19b-3p, mmu-miR-149-5p, mmu-miR-340-5p, mmu-miR-382-5p, mmu-miR-362-5p, mmu-miR-223-3p
